# developmental and epileptic encephalopathy 4

Organism: Homo sapiens
Source: Rat Genome Database disease ontology annotations
Evidence codes: EXP inferred from experiment; IAGP association of genotype and phenotype

A developmental and epileptic encephalopathy characterized by onset of tonic seizures in early infancy and severely impaired psychomotor development that has material basis in heterozygous mutation in the STXBP1 gene on chromosome 9q34.1.

Genes annotated directly (3):
- CDKL5 (cyclin dependent kinase like 5): IAGP from ClinVar PMID:25741868
- STXBP1 (syntaxin binding protein 1): EXP from CTD; IAGP from ClinVar; IAGP from OMIM; 24 more
- ZP2 (zona pellucida glycoprotein 2): IAGP from ClinVar PMID:25741868

Identifier: DOID:0080436
Synonyms: DEE4; early infantile epileptic encephalopathy 4; EIEE4; STXBP1-related disorder
Parent terms: is a early infantile epileptic encephalopathy; is a autosomal dominant disease; is a developmental and epileptic encephalopathy
